CDC6 (Saccharomyces cerevisiae): relations recorded in curated interaction databases

CDC6 interacts with ADH1 (IntAct) [PMID 16429126]; CCR4 (BioGRID) [PMID 29158339]; CDC21 (IntAct) [PMID 23851460]; CDC34 (BioGRID) [PMID 10512865]; CKS1 (BioGRID) [PMID 12960422, 24186063]; ECM1 (BioGRID) [PMID 11678331]; HSF1 (IntAct/BioGRID) [PMID 16554755]; LSM1 (BioGRID) [PMID 23222640]; MCM2 (IntAct/BioGRID) [PMID 11121019, 11237870, 23603117, 23851460, 24234446]; MCM3 (IntAct/BioGRID) [PMID 23851460, 28191893]; MCM5 (IntAct/BioGRID) [PMID 9159120, 10945234, 23603117, 23851460]; MCM6 (IntAct) [PMID 23851460]; MCM7 (IntAct/BioGRID) [PMID 9159120, 9288745, 11121019, 11350163, 23851460, 28191893]; ORC1 (IntAct/BioGRID) [PMID 10075735, 18647841, 22405012, 22421151, 23851460, 26456755 and 1 more]; ORC2 (IntAct/BioGRID) [PMID 11121019, 18647841, 22405012, 22421151, 23603117, 23851460 and 2 more]; ORC3 (IntAct/BioGRID) [PMID 18647841, 22405012, 23851460, 26456755, 28191893]; ORC4 (IntAct/BioGRID) [PMID 18647841, 22405012, 23851460, 26456755, 28191893]; ORC5 (IntAct/BioGRID) [PMID 7774008, 18647841, 22405012, 23603117, 23851460, 24234446 and 1 more]; ORC6 (IntAct/BioGRID) [PMID 18647841, 22405012, 23851460, 26456755, 28191893]; PEX13 (IntAct) [PMID 19841731]; RAD50 (IntAct) [PMID 16429126]; RPN1 (IntAct) [PMID 16429126]; RPN2 (IntAct) [PMID 16429126]; TOM1 (BioGRID) [PMID 23129771]; USE1 (IntAct) [PMID 16429126].
CDC6 interacts with YKT6 (IntAct) [PMID 16429126].